mesangium
Homo sapiens, Harmonizome dataset TISSUES Text-mining Tissue Protein Expression Evidence Scores

The thin membrane that helps support the capillary loops in a renal glomerulus. (BRENDA Tissue and Enzyme Source Ontology, BTO_0002494)

Set type: tissue
Association: protein-tissue associations from automated text-mining of biomedical literature
Measurement: association by text-mining

Genes (517):
CD79A, FN1, TGFB1, THY1, ALB, CCN2, NPHS1, MPV17, SERPINB7, IL1B, ACE, CCL2, PDGFB, NPHS2, SERPINE1, REN, EDN1, RARA, WT1, MMP2, PCNA, JUN, SMAD2, TNF, PLA2G1B,
ATP6AP2, AKT1, SYNPO, INS, EDA, IL6, AKR1B1, CFP, SDC2, DCN, NOX4, SMAD3, TIMP1, ICAM1, NPPA, SMAD7, C3, DECR1, MMP9, ADM, PPARG, BGN, FBXL20, PTGS2, PLG,
THBS1, FTH1, FOS, PLCE1, IGF1, COL4A3, SOD2, TIMP2, ILK, NR3C2, AGT, EDNRA, AVP, COL4A5, ACE2, PIGA, CD44, AGTR1, SPG7, KNG1, PDGFA, PDGFRB, CD68, CDK2, MAPK3,
EGR1, MBTPS1, FTL, PDGFD, SPP1, FGF2, TNC, COL4A4, ASAH2, NPR1, TGFBR2, CDKN1A, LYZ, CCND1, SEBOX, VCAM1, PTPRU, CDKN1B, IL1A, HSP90AA1, PTPRO, NOS2, CFH, CD2AP, PSMC6,
ACTN4, PLA2G4A, SPHK1, STAT1, CASP3, CAT, GUCY2C, HBEGF, SRC, MAPK8, ACTB, GAS6, ACTG1, APOE, DDOST, NID1, COL4A1, SMAD4, NOS3, TRIAP1, ITGA1, JAK2, AGER, CDK4, AXL,
YBX1, VEGFA, TXNIP, USF2, RAC3, COL1A2, LRP2, RAC1, TRPC6, MAPK14, HMOX1, LCAT, SLC2A1, F8, BMP7, PPARA, MAP2K3, GLB1, PCDH12, MTOR, CFHR5, KLF15, STAT3, TLR3, NFKBIA,
NT5E, F2R, S1PR2, TGFBR1, CXCL10, CREB1, PLAT, CABIN1, TAP1, SERPINB1, VASH1, APOB, VCL, PIGN, IFITM3, RIGI, RCC1, TRPC4, NPR3, PDGFC, NPPC, BAX, MPO, SREBF1, GJA1,
TRPC1, HMGCR, IRX2-DT, SIRT1, PLAU, CCR2, ANXA7, NSA2, PCLAF, TNFRSF12A, CCN3, FBN1, FCAMR, NFE2L2, TGFB3, LDLR, COL8A1, CR1, CLCN5, MYH9, ARAP1, PLA2R1, UNC13B, PLCG1, DNTT,
BDKRB2, EDN3, CMA1, EGFR, MME, TGFB2, SAMD4A, SGK1, LAMB2, TFRC, TCF21, WDR83, MIF, CYBA, ACKR5, MIR192, CD4, SLC8A1, HBA1, PARVA, MMP14, MAPK1, CALM2, CALM3, CXCL8,
CALM1, GLA, ELAVL1, CALD1, EIF4EBP1, MMP1, HBA2, ZNF236, PTGIS, RNASEH2A, ADAM17, P2RY2, CAV1, ENPEP, COL8A2, CAMK2B, SMAD6, PTPRC, LTBP1, SERPINH1, CTSB, SLC38A4, RAB34, PDE4A, LGALS3,
C5AR1, ASGR2, CSN1S1, EIF2AK3, ALPG, ALPL, DNAH8, ALPP, NPPB, PLA2G2A, ASGR1, MAPK7, CD46, MET, CD55, CCT2, FOXD2, VWF, PTGIR, GNS, PPP4R1, DNASE1, LAMC1, MMP16, ANGPT1,
MMP7, LIAS, SLC3A1, IGFBP5, VASP, CCL5, PTPN11, ANG, RAB23, COL1A1, TSPO, GPX1, TP53, SCARB2, TSLP, SCAP, IL10, PTH, MFAP2, ASCC3, ANXA1, B2M, FBLL1, SP1, ZHX2,
PXN, GAPDH, MLXIPL, UBE2W, ENSA, SCARB1, MLEC, F3, ZFYVE9, NOX1, ABCA1, CD36, GPX5, CDC42, SCGB1A1, GPX4, PTHLH, CX3CL1, NR3C1, TLR9, ETS1, SERPINF2, LAMA5, ADCY2, PTGS1,
MFAP5, ABCC8, HAVCR1, MAP2K4, PLA2G6, PGC, PF4, PRTN3, SPARC, GJA5, NFKBIB, MST1, CRYGN, CDSN, E2F5, SREBF2, COX5A, FCGR1A, GNGT1, PRKCSH, CRIM1, H1-1, KANK2, IGFBP1, BSX,
C1GALT1, BCAR3, SERPINB8, ELMO1, ADAM15, HERC3, FLT1, PTPN3, RAC2, FAR2, TJP1, PTK2, OGT, MMD, TNS1, SNRNP200, CAMK2G, CDKN2A, LEP, NDST1, JAK1, ATIC, PAX2, LMX1B, TLR4,
CXCL9, HERC4, HSD17B11, USF1, SUMO3, VCAN, TBXAS1, CSF2, VAV2, ITGA2, MAPK9, CD40LG, IRF1, FCGR2B, CYP11B2, PTEN, PDGFRA, CX3CR1, EGLN3, DUOX2, LGALS4, DUOX1, NR1H3, FGF1, MIR21,
KREMEN2, SUMO2, F2RL1, CNDP1, POLR3D, IFNA1, ARHGDIA, ITPR1, CLCNKA, ENAH, IGF1R, DES, F5, S100A4, CFB, TIMM44, KCNJ8, MTG1, TF, SOCS1, ROCK1P1, NES, TXNDC9, ATP6V1B2, CXCL1,
TGIF2LX, ITGA5, CSK, GLO1, FASLG, REL, CDKN1C, GP2, CNN1, RAMP3, AKR1C2, TG, ANXA5, EZR, NR1H4, LCN2, ITGA4, SAP18, IL1RN, UCHL5, TBXA2R, TGM2, ZEB2, CXCR3, PARP1,
CRP, HSPA5, CCR5, NIT2, ADIPOQ, KL, TRPC3, ADO, PSMB7, GSK3B, ABCB1, SLC22A17, CXCL16, CALCRL, ENTPD1, MMP3, ROCK1, KLF10, IMPDH2, WNT5A, TFG, CSF1, ITGB1BP2, MIRLET7A3, HK2,
CADM1, TFR2, ITPR3, MIXL1, NFKBID, LIMS2, TFPI, ISG20, MAPKAP1, LIMS3, SMURF2, UNC13A, HRAS, PTGER4, TYK2, RPIA, TRAF3, PSMA6, ACTN1, EDNRB, ARF3, CEBPD, CLCNKB, ITGB8, SCLY,
RAMP2, TNFSF10, BHLHE23, PTGES, PLA2G2D, TRPC5, GZMM, IRS1, HSPA4L, RXFP2, ADAM10, AGTRAP, FRMD3, GCH1, SLC6A7, PEX5, GJA4
